# positive regulation of mitotic nuclear division

Organism: Saccharomyces cerevisiae S288C
Source: Gene Ontology annotations
Aspect: biological process
Evidence codes: IDA direct assay

Any process that activates or increases the frequency, rate or extent of mitosis.

Genes annotated directly (1):
- HSL7 (protein arginine N-methyltransferase): involved in, IDA PMID:10490648

Further genes annotated to more specific terms (8):
- APC11 (anaphase promoting complex subunit 11)
- APC5 (anaphase promoting complex subunit 5)
- CDC16 (anaphase promoting complex subunit CDC16)
- CDC20 (ubiquitin-protein transferase activating protein CDC20)
- CDC23 (anaphase promoting complex subunit CDC23)
- CDH1 (Cdh1p)
- FIN1 (Fin1p)
- MND2 (Mnd2p)

Identifier: GO:0045840
Synonyms: positive regulation of mitosis; up regulation of mitosis; up-regulation of mitosis; upregulation of mitosis
Parent terms: is a regulation of mitotic nuclear division; is a positive regulation of nuclear division; is a positive regulation of cell cycle process
Regulates: positively regulates mitotic nuclear division
Child terms with annotated genes: positive regulation of mitotic metaphase/anaphase transition (8)
